# DLGAP3

Organism: Homo sapiens
Source: Harmonizome dataset Pathway Commons Protein-Protein Interactions
Set type: interacting protein
Association: protein-protein associations from low-throughput or high-throughput protein-protein interaction data
Measurement: association by data aggregation

discs, large (Drosophila) homolog-associated protein 3.  (NCBI Entrez Gene Database, 58512)

Genes (21):
SHANK2, NCK1, PTK2B, DLG3, DLG1, CUL4B, CUL1, PIK3R1, DLGAP1, CRK, SHANK3, CUL3, CAND1, ABL1, DLG4, SRC, FYN, PLCG1, PTK2, COPS5, GRB2

Link: http://www.ncbi.nlm.nih.gov/gene/58512
